Organism: Homo sapiens
Source: Enrichr library MAGMA Drugs and Diseases
Set type: genes mapped to variants associated with a trait
Resource: https://github.com/nybell/drugsets/tree/main/DATA/GENESETS

Genes (15):
NRAS GRM1 NT5E CCN2 TGFB1 IRS1 TP53 CD5 CCKBR LPL BDNF PLG TEC CDIPT NTF3

Gene list: Polycystic Ovary Syndrom PCOS
